Gene set: Hand Eczema
Species: Homo sapiens
Database: Harmonizome dataset DisGeNET Gene-Disease Associations
Link: https://www.disgenet.org/browser/0/1/0/C0239816
Set type: disease
Association: gene-disease associations curated from genetic association studies
Measurement: genetic association by data aggregation from genome-wide association and other genetic association studies

Genes (17):
AQP10 CXCL12 EGF EGFR FLG IL13 IL31 IL4 IL5 ITPR3 MARCHF1 NHS PSMB9 SCIN SPINK5 TNF VCAM1
